# VRK1 human kinase ARCHS4 coexpression

Organism: Homo sapiens
Source: Enrichr library ARCHS4 Kinases Coexp
Set type: genes whose expression correlates most with the named gene across public RNA-seq samples
Resource: http://amp.pharm.mssm.edu/archs4

Genes (299):
CPSF3, SMC4, HJURP, BUB1B, DDX21, NCAPG2, CHEK1, MSH2, CENPW, NOP58, GTF3C6, PLK4, HSPD1, CDC7, MIS18A, CENPN, MASTL, GLMN, PSMB6, MAGOHB, CCNA2, TIPIN, LDHB, PSMA2, HAUS6,
DEPDC1, PAICS, CDCA2, FANCL, UBE2T, TRIAP1, ACAT2, BUB1, PRIM1, YEATS4, PBK, KNSTRN, NCAPH, CACYBP, CDC123, USP44, CCNB1, SET, CDK1, FARSB, CKS1B, LARS1, CCT8, GGCT, EXOSC9,
NUSAP1, EZH2, DTL, ORC1, SEM1, CDC45, GINS2, RFC5, BARD1, SRSF7, KIF20A, PSMB1, WDR43, DPY30, HMMR, HAT1, MCM10, TXNDC17, MIS18BP1, PCNA, BIRC5, ECT2, SNRPE, TMPO, SMC2,
CDCA7, EXO1, KIF4A, RRP15, PPAT, METAP2, HAUS1, SUPT16H, BCCIP, H2AZ1, AK6, FANCI, RPL22L1, LSM12, CENPE, HNRNPC, RPA2, TPX2, PSMA4, SRSF10, LYAR, SF3A3, SAE1, NME1, SLC16A1,
PSMD14, KIF2C, POMP, ENY2, SUMO1, UBE2N, SARNP, POLE2, MRPL13, NIF3L1, OIP5, HNRNPA2B1, LYPLA1, CCT5, EEF1E1, NAE1, KIF23, PCLAF, CDKN3, SMC3, EXOSC8, NASP, DCP2, FKBP3, HNRNPR,
C11orf58, MND1, SUMO2, EIF2S1, MCM7, BUB3, TRMT10C, KNTC1, TIMM10, MRPL50, MCM4, ZWILCH, CLSPN, LSM6, SSBP1, KIF20B, CDC6, DHFR, PRPF40A, TUBA1B, ESCO2, NUDT5, ACTL6A, DEK, SKA3,
AURKB, ZFP42, MRPS18C, NPM1, SRP9, WDR12, HSPE1, ABRACL, CNIH4, PA2G4, DRG1, NUF2, PSMB5, SSB, RRM1, CCT2, DIAPH3, TERF1, GART, RAD54B, MRPL47, HNRNPA1, EXOSC7, PSMB2, CKAP2L,
EIF1AX, MCM3, DKC1, SGO1, PAK1IP1, CHEK2, SYNCRIP, ATP5PB, RNASEH2A, PTMA, POLR3G, TTK, USP1, NDC80, MCM6, NUP37, PSMA3, DNAJC9, SNRNP40, PRDX3, G3BP1, LSM3, PARP1, RFC4, PARPBP,
CKS2, CNBP, PSIP1, CENPK, MRPL51, EIF3M, CENPU, BRCA1, NAA15, DSCC1, CKAP2, MELK, SNRPD3, KIF15, RSL1D1, RTRAF, PIMREG, SNRPF, TPRKB, RPA3, RBBP8, ATAD5, GMNN, XRCC5, NIFK,
MRPS9, TIMCC, SPDL1, RP11-240B13.2, MRPL39, RFC3, FBXO5, SNRPD1, LRR1, KNOP1, SGO2, BRCA2, DHFRP1, EIF4E, RAD51AP1, SALL4, NR6A1, ILF2, HELLS, ASPM, CSE1L, SNRPC, PUS7, HMGB1, ERCC6L,
WDR76, SNRPA1, DCAF13, CDCA5, TMX1, BLM, TMEM97, SLIRP, ACP1, PUM3, RRM2, CRIPTO, DLGAP5, GINS1, RAN, ANP32E, DDX18, SNRPD2, SRSF3, RPL39L, MSH6, LSM5, CIP2A, KIF11, CDCA3,
NCAPG, L1TD1, THYN1, CCNB2, SLC25A5, HMGB3, CCDC138, TOMM5, WDHD1, DNAJC8, SUV39H2, APOO, SINHCAF, HMGB2, BRIX1, KIF14, PFDN4, ZWINT, SF3B6, RAD51, DEPDC1B, SNRPG, FEN1, MMS22L
